VPS25 (Saccharomyces cerevisiae): relations recorded in curated interaction databases

VPS25 interacts with ADH7 (IntAct) [PMID 16554755]; NAB2 (BioGRID) [PMID 19840948]; OLA1 (IntAct) [PMID 16554755]; SNF8 (IntAct/BioGRID) [PMID 11283351, 15086794, 15329733, 15469844, 16554755, 18719252 and 3 more]; VPS24 (IntAct) [PMID 23063125]; VPS28 (IntAct/BioGRID) [PMID 15086794, 16615894, 18719252, 22579254]; VPS36 (IntAct/BioGRID) [PMID 11283351, 15086794, 15329733, 15469844, 16554755, 18719252 and 3 more].
VPS25 is in a complex with SNF8 (IntAct) [PMID 14681455, 17450176]; VPS36 (IntAct) [PMID 14681455, 17450176].